# microtubule minus-end binding

Organism: Arabidopsis thaliana
Source: Gene Ontology annotations
Aspect: molecular function
Evidence codes: IBA biological aspect of ancestor; IDA direct assay; IEA electronic annotation

Binding to the minus end of a microtubule.

Genes annotated directly (4):
- AUG6 (HAUS augmin-like complex subunit): enables, IDA PMID:22505726
- AUG4 (HAUS augmin-like complex subunit): enables, IDA PMID:22505726; IBA
- AUG5 (HAUS augmin-like complex subunit): enables, IDA PMID:22505726; IBA
- AUG7 (nuclear matrix protein): enables, IDA PMID:22505726; IEA; IBA

Genes annotated directly: contributes to, IBA (5):
- AT1G20570 (Spc97 / Spc98 family of spindle pole body (SBP) component)
- AT3G43610 (Spc97 / Spc98 family of spindle pole body (SBP) component)
- AT5G17410 (Spc97 / Spc98 family of spindle pole body (SBP) component)
- GCP4 (GAMMA-TUBULIN COMPLEX PROTEIN 4)
- SPC98 (spindle pole body component 98)

Identifier: GO:0051011
Parent terms: is a microtubule binding
